Therapeutic Target Database, literature-reported target

Drugs by highest clinical status
Investigative: phosphatidylserine (agonist)

Function: Mediates the binding and engulfment of Gram-negative bacteria. Stimulates production of reactive oxygen species by macrophages in response to Gram-negative bacteria, resulting in enhanced microbicidal macrophage activity. In the gastric mucosa, required for recognition and engulfment of apoptotic gastric epithelial cells. Promotes myoblast fusion. Activates the Rho pathway in a G-protein-dependent manner. Inhibits MDM2-mediated ubiquitination and degradation of DLG4/PSD95, promoting DLG4 stability and regulating synaptic plasticity. Required for the formation of dendritic spines by ensuring the correct localization of PARD3 and TIAM1. Potent inhibitor of angiogenesis in brain and may play a significant role as a mediator of the p53/TP53 signal in suppression of glioblastoma. Phosphatidylserine receptor which enhances the engulfment of apoptotic cells.
Class: GPCR secretin
Synonyms: Brain-specific angiogenesis inhibitor 1; ADGRB1
Gene: BAI1
Target: Adhesion G protein-coupled receptor B1 (BAI1)
